# hearing loss, autosomal recessive 114

Organism: Homo sapiens
Source: GenCC gene-disease validity submissions

Genes (1):
- GRAP (GRB2 related adaptor protein): limited (unknown, Labcorp Genetics (formerly Invitae)) PMID:30610177; limited (autosomal recessive, PanelApp Australia) PMID:30610177

Identifier: MONDO:0032761
